Relations of Homo sapiens NARS2 in MSigDB transcription factor motif sets, through Pathway Commons

NARS2 has its expression controlled by CREB1; HNF1A; LEF1; SP1.